# PD089662

Organism: Homo sapiens
Source: Probes & Drugs

Targets (8):
- CHRNA1 (cholinergic receptor nicotinic alpha 1 subunit): cellular pActivity 7.16
- CHRNA3 (cholinergic receptor nicotinic alpha 3 subunit): cellular pActivity 8.0
- CHRNA4 (cholinergic receptor nicotinic alpha 4 subunit): cellular pActivity 7.5
- CHRNB1 (cholinergic receptor nicotinic beta 1 subunit): cellular pActivity 7.16
- CHRNB2 (cholinergic receptor nicotinic beta 2 subunit): cellular pActivity 7.5
- CHRNB4 (cholinergic receptor nicotinic beta 4 subunit): cellular pActivity 8.0
- CHRND (cholinergic receptor nicotinic delta subunit): cellular pActivity 7.16
- CHRNG (cholinergic receptor nicotinic gamma subunit): cellular pActivity 7.16
